indoleamine 2,3-dioxygenase activity
Canis lupus familiaris, Gene Ontology annotations

Catalysis of the reaction: D-tryptophan + O2 = N-formyl-D-kynurenine.

Identifier: GO:0033754
Parent terms: is a oxidoreductase activity, acting on single donors with incorporation of molecular oxygen, incorporation of two atoms of oxygen
Aspect: molecular function
Evidence codes: IBA biological aspect of ancestor; IEA electronic annotation

Genes annotated directly (2):
- IDO2 (indoleamine 2,3-dioxygenase 2): enables, IBA; IEA
- IDO1 (indoleamine 2,3-dioxygenase 1): enables, IBA; IEA
